Organism: Homo sapiens
Source: Harmonizome dataset ENCODE Transcription Factor Binding Site Profiles (part 2 of 2)
Set type: transcription factor binding site profile
Association: gene-transcription factor binding site profile associations by binding of transcription factor near transcription start site of gene in cell line
Measurement: transcription factor DNA-binding by ChIP-seq

Genes, continued:
AGPAT4, HMGB3P1, TIMM10, DHX36, BASP1-AS1, RFLNA, EIF4A2, MRPL48, CAMKMT, USP1, C2CD5, EIF2S1, CKLF, ASNSD1, ZNF630, TEC, FAM153CP, DROSHA, ASPM, ATOH7, DCLRE1C, STRADA, ZCCHC7, ZNF592, MFAP3L,
COPS4, LDLRAD2, GCNT2, PPP6R2, KIF20A, REEP3, CASP8, ATF7IP2, MLF1, POLR1B, SFI1, AKR1B1, CENPH, BATF2, BTAF1, MAD2L1BP, LOC100268168, ZNF85, MGA, MIR4514, ABHD5, MSC, ELP4, PABPN1, NCAPG,
EIF2B2, PMS1, SELENOI, LOC100130238, SNORD115-2, RAB11FIP5, ZNF502, DNAI3, ZNF566, ZNF473CR, TBCD, SLC2A13, PSMD14, PPIG, ARL14EP, TEX14, CENPI, ZNF271P, MIR663A, ABCB8, ZCCHC18, FCRLA, MTERF1, VTRNA1-3, SCLT1,
SHPRH, THEM6, SELENOK, SSBP1, TERF1, STARD9, RTL8A, SP9, NUDCD2, SNORA11B, TIAM1, RAD52, YJU2B, GTF2H5, C4orf51, ZNF436-AS1, KRT32, ACOT13, RTL8B, ZNF425, RBSN, ZNF181, ACACA, C5orf63, MYL6,
PDE7B, CBX1, TIAL1, SH3GL1, BCKDHB, NOS3, HMGCS1, KRR1, SLC17A5, H2AC11, SNORD49B, HERPUD2, LRRC8B, TMEM170A, MIS18BP1, ZNF391, NSUN3, DNAH14, METTL13, PCDHGB1, DACT2, ARID1A, ANGPTL8, LINC00272, FCN1,
TTLL12, ZNF644, RBBP5, FBXO15, SUCLG2, TTK, EED, SPOPL, SNAI1, U2AF1L4, PTEN, KLF9, ZNF264, SPRYD7, GMPR, CDA, MIR17HG, AGT, SPOP, LOC729506, SOX4, PRG1, CISD1, OR1F1, SECISBP2,
STT3B, NUCKS1, CASP7, COQ10B, ARSD, ATMIN, DYNLT2, TMEM198B, MRPL3, CHCHD2, SEPTIN11, FANCF, DYNC2H1, CC2D2B, RRP1, ATP6V1D, WDR36, C12orf57, FKBP3, GTF2H1, ACTBL2, TOMM5, PM20D1, CDC14B, ADCY7,
OS9, PRRG2, EEF1E1, MTMR14, METTL16, TIMELESS, ABCA17P, CLK4, ELP2, ZNF616, DSP, MED30, CALCB, CENPW, NUP210, HSPD1, EIF4G3, AIP, RGMA, NIPA2, HMGN3, TATDN2, NME6, MIR4776-1, LAGE3,
EBNA1BP2, UTP25, POLI, DOCK8, LOC644656, YTHDF1, PRDM10, HELQ, PGGT1B, PRCC, QRFPR, EHHADH, FYRD1, F11R, MRPS15, FASTKD2, ROCK1P1, CSDE1, SFT2D2, CCDC71L, TOMM6, MKKS, TSFM, NGLY1, FAM50B,
URGCP, MAP9, GLYATL1, WDR89, HSPE1, TUG1, RGS6, PRPF38B, PPP3CC, C9orf40, NIP7, ZNF223, COG8, HAS2-AS1, NAT1, TMX3, IFIT2, COL25A1, PDCD2L, VTA1, PRELID3A, POU4F1, ZNF772, NOSIP, MED7,
MPP1, GIT1, CAND1, CD99P1, TBX6, SCARNA27, CDYL, UIMC1, SDHAF3, TRA2B, CEP95, TFE3, MRPS14, FHL2, LOC648987, SPATA24, ERCC6L2-AS1, GALNT4, RAB3GAP2, PPOX, MAGEH1, ZNF667, RDM1, AHR, RAD21-AS1,
TEX30, TACO1, TRIM59, RAD9B, SRSF10, IFT88, ZNF266, LENG1, CCDC43, RBIS, H2BC10, H2BC17, PALB2, SLC25A21, NR2F1, HYKK, SSU72, C3AR1, TMEM51, NUP35, PSMA3-AS1, SNHG8, POLR1F, LOC285593, TEAD4,
PRR11, FAM174B, C9orf85, VAMP4, ZSCAN2, P2RX5, MKX, SRSF1, TRAF6, LOC150776, GBX2, ZNF200, WNK1, TRIM4, PPIL4, SLITRK6, DSC2, PNPO, POC1B, EIF2B5, USP15, UBA3, KRTAP10-3, H2BC26, DUSP6,
DIS3, NGDN, HES6, CYB561A3, BMP3, PIAS3, PC, RAP2A, SPAG16, ERCC6, MIDEAS, LOC100131347, GPN3, DFFA, TMEM42, ZNF117, ZNF542P, DGLUCY, APBA1, ATL3, OPN3, B4GALNT3, RNF125, TDP1, INTS10,
H2AC17, SRFBP1, RBM12B-AS1, DCPH1, IL12A, NAPSB, MIR760, SMG8, RPL6, SNRPB2, CENPP, SLC13A3, C1RL-AS1, RPPH1, DBP, CENPL, ARL1, ZNF613, ZCCHC3, STAT6, MIR3157, MACROD2, LIN7C, ZWINT, CNTLN,
DHX8, FIG4, TSLIG2, EPB41L2, MCM3AP, MIR3661, ALG10B, TMEM168, RPS14, AKAP10, SETD6, TMEM268, TPI1P2, SNORD50A, POM121L2, PAK1IP1, ZNF442, SLC1A3, PSENEN, GTF3A, TERC, SNF8, PFKM, TTC23L, NUP62,
LOC100506730, SMAP1, CAT, TCFL5, H2BC13, IFT70B, ERCC6L, PCF11, XKR6, MEG3, EPM2AIP1, ZNF229, CAMLG, NR2C2AP, JKAMP, GOLGB1, ZNF551, CMSS1, ZNF649, H2BC11, TBX18, NSD3, TRIM35, CENATAC, PDIA4,
TMED7-TICAM2, MPHOSPH10, ZNF600, APEX1, TAF5, PPM1B, PPP2CA, EZH1, ZNF573, PNOC, MTF2, RNF130, PLGRKT, KIAA0586, RPF1, NUSAP1, UTP18, ATG12, RC3H2, CAMKK1, E2F6, FIGNL1, SLC38A6, RMI1, LAS1L,
ZSWIM7, CNOT1, TADA2A, TPRKB, SH3BP4, RETREG1, CEP126, G0S2, KDM4C, RBM15, CCDC150, KYAT3, TIGD1, OBI1, TESK2, GCHFR, ZNFX1, PHGDH, TOMM34, UBE2I, WNK3, SASS6, TRMO, H3-3B, LOC401177,
SERGEF, ZYG11A, SAP30, ANP32D, C16orf95, MLH3, DDX50, GPBP1L1, ALDH7A1, COX8C, PRDX5, SERPINB6, SLC39A10, CIPC, PCP4L1, CHI3L1, SLC35B3, COX17, SYCP2L, PALM, UBE4B, KIFAP3, CPLANE1, IKZF3, AP1AR,
SCFD1, ZFP41, CCS, NUDT19, SLX4IP, RABL3, KRTAP12-4, TMEM207, MRPL51, EARS2, TRPM4, ZBTB5, SNORA13, TOP3B, GIN1, AMZ2P1, ZNF280C, THEM4, UBE2T, CCT6B, H4C1, PUM3, PGAP2, TMEM45A, DMXL1,
WDR77, TMEM71, DBR1, NUS1, CEP350, SLC12A2, HBS1L, RABEP1, FLAD1, PRH1-PRR4, HPS5, PTP4A1, CPPED1, C20orf96, NDUFAF4, RARS1, ZNF780B, CSNK1G3, TMEM263, PDK1, POLR3B, BSG, GTSF1L, SP5, SERHL2,
KIF2A, HACL1, ELOVL1, CCN4, CDC7, BOLA1, CIMIP6, H2BC21, DLX2, BTD, MRPL42, PGLS, MMS22L, XPOT, EZR, JPT1, ATRX, BMF, BMP4, HAUS4, ACSM3, FERRY3, RPP40, PIBF1, LOC100130298,
FOXN2, ACVR2A, TXNL1, ERMARD, SREK1IP1, USP9X, MAP1B, DOP1A, LMBR1L, ACTR5, ANKRD46, USP43, TBX10, LRP6, PNPLA4, RBPJ, FAM149A, DBF4B, ANGPTL5, AGBL5, GALNTL5, TRDMT1, EPM2A, ZMYM1, CDH10,
TOPORS, MRPL45P2, APOBEC3B, TMEM97, CNOT11, MIR3141, RFESD, UBAP2, DLGAP5, TRMT13, PEX13, TRPC4AP, RPL5, FAM13A, MIR320C2, TOX2, SNRNP25, MBLAC2, DNAJC3, RP9P, C1orf35, LOC440700, AIDA, TBC1D30, CEP120,
CDK5RAP2, GTPBP2, THAP7, FASTKD1, NME1-NME2, ZNF283, RUFY3, OR56A5, CEACAM19, THADA, RND3, UBE2D3, RSAD1, UPRT, RSBN1, MIR3928, SPRY1, DRG2, ALOX15B, MIR4273, CEP295, SH3YL1, TENT5A, KCNJ3, SUPT7L,
CALM2, NIPSNAP1, FAM156A, CDIP1, LMCD1, SNORD101, EXOC5, GPR50, ANKRD18A, DCP2, SPX, RPL11, DHX33, FN3K, PITPNC1, ERICH6, LY6S-AS1, SPEF2, GDI2, HYCC2, CFAP90, CYP20A1, VANGL1, EEIG2, ZNF93,
L2HGDH, SLC39A6, BUB1, CWC27, RNF216P1, MCEE, SNORD28, THUMPD3, GNL3L, CALHM5, HIBCH, NIPAL3, MPP3, ZNF594, UBOX5, KDM1A, CNIH3, RNF185, FHIP2B, POLR2K, METTL8, NIPSNAP3B, CHP1, DNAJC14, RANBP2,
MED23, RSPO2, TM2D1, SULT6B1, UBC, SMIM8, PTGS2, GABARAPL1, ADAM12, SLC9A1, TRO, RIBC2, DEPDC1B, ZNF69, RWDD1, MLXIP, HERC5, SNORA71D, CHMP3, MIR148B, STK38L, SPDL1, MSANTD4, INO80C, SEC23IP,
HNRNPA1P10, KBTBD7, MORF4L2, ZNF214, PTPMT1, MCTS1, DIP2A, RBMXL1, RAD54L, NAF1, TSR2, SMC1B, ZFAS1, MR1, SRSF8, CFHR4, AGBL3, SLC60A2, SNIP1, UBE3D, DEMA1, BUB3, NFIL3, NR1D1, CLCN3,
DNAJC11, UTP14A, COX7C, ZCWPW1, SUB1, PLEKHF2, DCTPP1, PCNP, RPL26L1, LACTB2, LOC100289361, PTPDC1, PPP6R1, C9orf72, NCOA7, BRME1, SLC7A2, ENKUR, NFX1, KCTD12, SNRPC, EOGT, ZBTB40, LOC440600, YWHAQ,
LOC100287010, SLC22A12, LOC153684, RHOF, ANXA2R, PHF10, DOLPP1, GTF2B, ZNF473, SGCE, ERBB3, LINC00652, SALL4, ZNF287, HEMK1, HEXIM1, TLL2, ZNF568, PPM1F, SLC25A20, TOB1, GMCL1, KANK1, YTHDC2, LOC100379224,
KIAA0408, RSL24D1, HINT2, MAP3K12, SCARNA2, LRIG2, RAMAC, WASHC4, RAB32, CAMTA1, CCNC, ZNF420, ZNF471, CFDP1, MRPS23, TWF2, HPD, STAT2, MON2, NFXL1, RAP2B, RPL41, IL17RB, ZNF180, TOB2P1,
DHRSX, UBTF, ELOVL4, CENPQ, TDP2, GMNN, PUS10, HNRNPH3, SPG11, SLC33A1, OPA1, HSPA9, RESF1, JOSD1, ZBTB24, HAS2, UBFD1, TLL1, H3C4, ING4, GBA1LP, TEX28, HNRNPF, RPL27, UBLCP1,
RBP7, DDX5, LINC00029, MED4, RBM45, ZNF570, ZNF12, DMRT1, NUP43, LIMD1, NEK3, TBC1D19, PRDM10-DT, ZNF615, NPRL2, RNF135, SNHG1, SEC22C, CLCN4, HMGB2, SNORD26, EFHD1, SRRM2, CDKN3, TASOR2,
KLHL9, CCDC102B, SREBF1, TARBP2, OR10H3, CARD16, KIAA1328, SMG7, ZNF841, ZSCAN25, EXTL2, CKS2, CD8A, CCDC126, TRIM44, RAB23, C14orf39, ZNF580, FLJ37035, ZNF585A, GDNF, ASH2L, ZZZ3, NUF2, ACADM,
UHRF2, RPL32P3, KRTAP12-3, H2AC15, NCAPD2, PAICS, ZMAT1, INO80B, RNF32, LINC00526, KIF5C, ABCA4, ZNF460, HHIPL2, FOXM1, BRF2, NAA38, C2orf69, VMO1, AGTPBP1, TIGAR, ACTL8, TRIM25, MIR548F2, TUSC1,
FUT4, ZNHIT3, ANLN, TASOR, GALNTL6, SCGB1C1, FSTL5, GOLGA7, PCCB, ZBTB35, POLE2, MNAT1, RPN1, ZNF112, SH3GL3, SLC35D4, COA3, IFT70A, PHF20L1, LDHB, CRLF3, MIR4784, FBXL4, EPRS1, CCDC39,
TMED1, ATG5, EIF5A2, DCAF13, CSTF2T, STIP1, HNMT, EPB41L5, AXIN2, PI4K2B, PCDHGA11, H2AC7, ATG14, PRDM2, CCDC47, LOC440028, GPR37, TKTL1, LAYN, TRMT112, KRTCAP2, FANCL, GCA, CTTNBP2NL, SLC67A1,
CISD2, G2E3, KDM8, NDUFAF5, LOC100507373, TIGD7, OR4K17, ZFP30, H3C2, ZFYVE27, PSMD6, MPZL3, ZNF880, MRPS10, KLLN, P2RX5-TAX1BP3, CLCC1, FZD2, TIMM44, PGBD4, ZNF681, C1orf74, CFAP97, RBM14, SRP19,
HOXD8, PPIH, SCRN1, LOC93622, TBC1D20, FLT3, CENPU, C5orf34, NDUFB3, WDR74, PSMB7, ERCC1, VPS35L, LINC01465, MRPL19, FAM111B, ACOX3, C4orf46, KRTAP7-1, SNAPC5, ADGRL1, LOC100134868, HNRNPUL2, MPLKIP, WDR19,
GCC1, FDPS, KIF25, SACK1D, DDX3X, ADCK2, CPSF7, SLC29A2, MLH1, RPL36A-HNRNPH2, DDB2, RBCK1, TAF15, AATF, RAD54B, BBS1, SUCLG1, NRBF2, GSR, UBR4, PDSS2, ZNF292, LOC100507564, PPIC, UTP23,
RMP64, ALG13, MESTIT1, IPMK, H2AC16, BROX, DEK, FAM161B, TXNDC16, KIF2C, ACYP2, ZDHHC12, PEX1, CYP51A1, PACRGL, CATSPERE, PLOD2, C10orf88, RNU6ATAC, PIP4P1, NDFIP2, DBX2, LINC01559, TACC2, TCIM,
AZI2, POLR3K, MCC, DCTN4, HMGXB4, GABPB2, RPH3AL, ERAL1, ZNF683, FDXACB1, AMN1, PICALM, BRWD1, ZNF792, EPHX4, SYT13, ZZEF1, ASAH2B, CTBS, ZNF114, BDNF-AS, RMDN1, FAM76A, ID2B, CRY1,
CD2BP2, MIR4263, SPR, LOC389332, SLBP, DNAAF6, DHDDS, SLC25A28, C6orf120, CLGN, MLC1, GUF1, FOXRED2, TCAIM, D2HGDH, PSPC1, GPX1, SAR1A, PPP1R3E, SNHG5, FJX1, GFM1, DPM3, TPR, DGCR8,
ATXN7L3B, RGS2, FAM24B-CUZD1, ENO1-AS1, METTL15, METTL5, RMND1, RFTN2, PIM1, ZNF561, TARM1, NBR2, LURAP1L, VIM, FLRT2, ARNT, CUL4B, H2AX, RSPH3, M6PR, SCAF11, KCNT2, FNIP1, ZNF274, CENPS,
HLTF, ERGIC2, ATF6, FAM124B, LY6K, AASDH, ATR, ATP5MC2, TIMM22, ZBTB11, KRTAP5-10, MEPCE, ENY2, VRK3, FCHO1, PRMT1, H2AC20, NUDCD1, CLPB, ZNF165, PSMC3, PSMC1, COX20, PCBD2, SSH2,
TEX22, ALG8, PPIL6, LOC100507501, CORO2B, TNK1, PBLD, ZFYVE16, ANK2, CYP2U1, CALM3, USF1, ZSWIM2, LOC100133315, RRAGC, SNORD18A, FAM114A2, C1GALT1, MIR564, ANKS6, MIR4536-1, CTAGE10P, GAR1, ATP2A1, TM4SF19,
EIF3F, VPS29, INCENP, DAD1, DCAF1, CFAP68, GOLT1B, LOC100132356, EPHA5, COQ6, TMED7, LSM11, SEC62, MIR4258, SURF6, CDC14A, CWF19L2, H3C1, RPL4, SUMO1P3, C1orf56, DGAT2, PEX7, EIF2S3, MATCAP2,
LAPTM5, ZNF833P, PSMD9, IPO7, INTS4, RNF7, ZMAT4, SAMD4B, STK25, TMEM167B, CCNT1, UFD1, MAPDA, TCP1, MAD2L1, SGTA, ST20-AS1, RITA1, KAT7, CYB5D2, PHF20, NR2C1, BATF3, ECHDC1, CDC45,
TCF25, ALDH9A1, ZFP37, BNIP3L, AKAP19, DERL3, KCNK10, ZNF33B, STMP1, MUC13, ZNF847P, CLTC, PRKAR1A, LPP, LOC100130950, CWC22, MIR4290, RIF1, ZFP28, SS18, ZNF571, TBL1X, POPDC3, CYBC1, ST13,
DOCK8-AS1, DDX10, ZNF628, FAM168B, DDX18, NUAK1, SNRNP48, SIKE1, MIR3128, ING5, YBEY, ZNF506, CAHM, SAYSD1, FBXO4, TRMT10C, VMP1, ULK2, LRRC8E, UBP1, SNORD49A, RNF32-DT, CENPM, KDM3B, CARD8,
B3GALNT2, ISG20, CC2D1A, SPAG7, LOC284344, MIR4707, DDOST, INO80B-WBP1, MED31, EDRF1, SNORD116-8, BOK, ILKAP, KIF18A, PIH1D2, GNPDA2, PSEN2, USPL1, POLR2I, QKI, WWP1, TMEM70, TRMT5, EHD2, ANKRD49,
ARL4A, DDX42, SNORD25, DHRS13, XKR8, CCT8, NDUFA12, XXYLT1, HMGA2, QTRT2, ANO8, HSBP1L1, ZCCHC4, ZNF799, DDX21, ZNF416, SATL1, PYM1, RSRC1, WARS2, TEKT4P2, PSMB6, TAF1B, PTMA, HECA,
DYNLRB2, DEFB122, CDC50A, KCNQ1, TPBG, LOC100505549, RPF2, JDP2, FAM199X, REPIN1, SRP54, NMD3, CRTAP, PPM1M, COL2A1, LIAT1, RGS16, APOA1, ZNF518B, ZNF75A, PYROXD1, TMEM185B, ABHD3, ARHGAP39, TXNDC11,
HJURP, XPNPEP3, ZNF143, PTGES3, ZNF829, AKR1D1, SCML1, TMEM245, MYO6, STC1, CDC27, BTN2A2, PCNA-AS1, ZCCHC12, UXT, POLR3G, ZNF256, MCCC2, ZNF559, ADGRG6, LOC284578, RPS13, RHBDD1, NAGK, IRAK4,
LOC285629, EIF4E, CIP2A, GINS3, LOC100128398, COX7B, DHRS3, PRKAR1B, SLC4A1AP, DCT, TOR1AIP1, TMEM80, REX1BD, ALKBH3, PLK2, PCDH9, SKA2, NUP88, SNTB1, IQCN, C15orf61, FANCA, HMOX2, GTF3C2, OR2T1,
ZBTB14, ALG10, SNX14, AURKA, GPR180, SKIC3, GPAM, XCR1, FAM216A, CDC25B, MCIDAS, UBASH3A, AKAP11, BTBD19, C15orf40, PPBPP2, DNAJA1, APBB3, LDHA, ARHGAP11A, MRAS, NGRN, MIR4488, MBOAT2, GTPBP10,
FOXK2, CLEC6A, IFIH1, ELOC, NEDD1, PSMD3, RPS12, RNF167, HFM1, ARHGAP18, COL12A1, CTNNB1, LOC100507557, GREM2, C7orf25, RHOQ, ANPEP, DLL3, ENOX1, AARS2, DUSP1, EBAG9, CHKA, ZNF830, CCNYL1,
NADK2, GSPT2, SMPDL3A, AP3M2, OOEP, DCAF16, UBR2, ARMCX5-GPRASP2, PRKAB1, UBE2S, FUT2BP, PNRC2, TIMM9, LOC100130691, RNF24, LOC81691, RAD51AP1, ZNF331, RTTN, MEAF6, RPE, EIF3M, SLCO4C1, CCDC89, NR2E1,
MAP3K7, ENO1, PREPL, PARP4, PPT1, RYBP

Set: SETDB1_U2OS_hg19_1
